GO term: mitochondrial calcium ion homeostasis
Species: Xenopus tropicalis
Database: Gene Ontology annotations
Description: Any process involved in the maintenance of an internal steady state of calcium ions within the cytoplasm of a cell or between mitochondria and their surroundings.
Identifier: GO:0051560
Synonyms: calcium ion homeostasis in mitochondria; calcium ion homeostasis in mitochondrion; mitochondrial calcium ion concentration regulation; regulation of calcium ion concentration in mitochondria; regulation of calcium ion concentration in mitochondrion; regulation of mitochondrial calcium ion concentration
Parent terms: is a intracellular calcium ion homeostasis
Child terms with annotated genes: positive regulation of mitochondrial calcium ion concentration (4)
Aspect: biological process
Evidence codes: IBA biological aspect of ancestor; IEA electronic annotation; ISS sequence or structural similarity

Genes annotated directly (9):
- micu3 (mitochondrial calcium uptake family member 3): involved in, IBA
- anxa6 (annexin A6): involved in, IBA
- pdzd8 (PDZ domain containing 8): acts upstream of or within, IEA | involved in, IBA
- mcub (mitochondrial calcium uniporter dominant negative beta subunit): acts upstream of or within, IEA | involved in, IBA
- micu2 (mitochondrial calcium uptake 2): involved in, IBA
- letm1 (leucine zipper-EF-hand containing transmembrane protein 1): acts upstream of or within, ISS; IEA
- smdt1 (single-pass membrane protein with aspartate-rich tail 1): acts upstream of or within, IEA; ISS
- mcu (mitochondrial calcium uniporter): acts upstream of or within, IEA | involved in, IBA
- micu1 (mitochondrial calcium uptake 1): acts upstream of or within, ISS | involved in, IBA

Further genes annotated to more specific terms (2):
- mcur1 (mitochondrial calcium uniporter regulator 1)
- tgm2 (transglutaminase 2)
